Organism: Mus musculus
Source: miEAA, GO Annotations mature

microRNAs (1):
mmu-miR-208a-3p

microRNA set: negative regulation of heart contraction (GO:0045822)
